# Bowen-Conradi syndrome

Organism: Rattus norvegicus
Source: Rat Genome Database disease ontology annotations
Evidence codes: ISO sequence orthology; ISS sequence or structural similarity

A syndrome that is characterized by growth delays, failure to thrive and malformations of the head and face that results in infantile death, has material basis in homozygous mutation in the EMG1 gene on chromosome 12p13.

Genes annotated directly (1):
- Emg1 (EMG1 N1-specific pseudouridine methyltransferase): ISO from CTD; ISO from ClinVar; ISO from OMIM; 1 more

Identifier: DOID:0050684
Synonyms: Bowen-Conradi Hutterite syndrome; Bowen Hutterite syndrome; BWCNS
Parent terms: is a autosomal recessive disease; is a syndrome; is a Fetal Growth Retardation; is a Psychomotor Disorders
